# phosphatidylinositol binding

Organism: Saccharomyces cerevisiae S288C
Source: Gene Ontology annotations
Aspect: molecular function
Evidence codes: IBA biological aspect of ancestor; IDA direct assay; IEA electronic annotation; TAS traceable author statement

Binding to an inositol-containing glycerophospholipid, i.e. phosphatidylinositol (PtdIns) and its phosphorylated derivatives.

Genes annotated directly (18):
- LSB3 (Lsb3p): enables, IBA
- VPS16 (tethering complex subunit VPS16): contributes to, IDA PMID:16601699
- VPS501 (sorting nexin family protein): enables, IEA; IBA
- MDM1 (Mdm1p): enables, IEA; IBA
- PEP3 (tethering complex subunit PEP3): contributes to, IDA PMID:16601699
- VPS33 (tethering complex ATP-binding subunit VPS33): contributes to, IDA PMID:16601699
- YSC84 (Ysc84p): enables, IBA
- VPS41 (Vps41p): contributes to, IDA PMID:16601699
- NPC2 (sterol transporter): enables, IDA PMID:33141558
- PEP5 (tethering complex subunit PEP5): contributes to, IDA PMID:16601699
- SCS2 (phosphatidylinositol-binding protein SCS2): enables, IDA PMID:17963691
- LEC1 (Lec1p): enables, IDA PMID:11557775; IEA; IBA
- VAM6 (Vam6p): contributes to, IDA PMID:16601699
- SNX41 (Snx41p): enables, IDA PMID:11557775; IEA
- SLM2 (phosphatidylinositol 4,5-bisphosphate-binding protein): enables, TAS PMID:15372071
- RSP5 (NEDD4 family E3 ubiquitin-protein ligase): enables, IDA PMID:15078904
- VPS5 (sorting nexin 1): enables, IEA; IBA
- YKL091C (phosphatidylinositol/phosphatidylcholine-binding protein): enables, IDA PMID:18243114

Genes annotated directly: enables, IEA (14):
- ATG20 (Atg20p)
- BEM1 (phosphatidylinositol-3-phosphate-binding protein BEM1)
- BEM3 (GTPase-activating protein BEM3)
- GGA1 (ubiquitin-binding protein)
- GGA2 (phosphatidylinositol 4-phosphate-binding protein)
- HSE1 (ESCRT-0 subunit protein HSE1)
- MVP1 (Mvp1p)
- SNX3 (Snx3p)
- SNX4 (Snx4p)
- SPO14 (phospholipase D)
- VAM7 (Vam7p)
- VPS17 (retromer subunit VPS17)
- VPS27 (ESCRT-0 subunit protein VPS27)
- YPT35 (Ypt35p)

Complexes and other annotated entities (1):
- Phosphatidylinositol transporter complex: enables, IDA PMID:10848624

Identifier: GO:0035091
Synonyms: phosphoinositide binding
Parent terms: is a anion binding
